microRNA set: Zfp281
Species: Mus musculus
Database: miEAA, miRTarBase mature

microRNAs (2):
mmu-miR-203-3p mmu-miR-425-5p
